# mismatched DNA binding

Organism: Xenopus laevis
Source: Gene Ontology annotations
Aspect: molecular function
Evidence codes: IEA electronic annotation

Binding to a double-stranded DNA region containing one or more mismatches.

Genes annotated directly: enables, IEA (8):
- mlh1.S (mutL homolog 1 S homeolog)
- mlh3.L (mutL homolog 3 L homeolog)
- msh2.L (mutS homolog 2 L homeolog)
- msh3.L (mutS homolog 3 L homeolog)
- msh5.L (mutS homolog 5 L homeolog)
- msh6.L (mutS homolog 6 L homeolog)
- pms1.S (PMS1 homolog 1, mismatch repair system component S homeolog)
- pms2.L (PMS1 homolog 2, mismatch repair system component L homeolog)

Identifier: GO:0030983
Synonyms: mispair binding; mispaired DNA binding
Parent terms: is a double-stranded DNA binding
